Organism: Homo sapiens
Source: miEAA, GO Annotations indirect mature

microRNAs (98):
hsa-miR-6731-5p, hsa-miR-3918, hsa-miR-1184, hsa-miR-4679, hsa-miR-4667-5p, hsa-miR-1303, hsa-miR-4316, hsa-miR-4258, hsa-miR-4722-5p, hsa-miR-5695, hsa-miR-635, hsa-miR-583, hsa-miR-8085, hsa-miR-3202, hsa-miR-6781-5p, hsa-miR-4685-5p, hsa-miR-335-5p, hsa-miR-661, hsa-miR-6763-5p, hsa-miR-6871-3p, hsa-miR-6800-3p, hsa-miR-3175, hsa-miR-629-3p, hsa-miR-4691-5p, hsa-miR-4700-5p,
hsa-miR-4311, hsa-miR-198, hsa-miR-338-3p, hsa-miR-6795-3p, hsa-miR-6825-5p, hsa-miR-671-5p, hsa-miR-1286, hsa-miR-6792-3p, hsa-miR-193b-5p, hsa-miR-4746-5p, hsa-miR-5196-5p, hsa-miR-515-5p, hsa-miR-4436b-5p, hsa-miR-6892-3p, hsa-miR-519e-5p, hsa-miR-4779, hsa-miR-6802-3p, hsa-miR-3605-3p, hsa-miR-7109-3p, hsa-miR-3692-3p, hsa-miR-4756-3p, hsa-miR-7156-3p, hsa-miR-331-3p, hsa-miR-4784, hsa-miR-6738-5p,
hsa-miR-6715b-5p, hsa-miR-6837-5p, hsa-miR-3150a-3p, hsa-miR-4436a, hsa-miR-423-5p, hsa-miR-4747-5p, hsa-miR-486-3p, hsa-miR-3150b-3p, hsa-miR-4269, hsa-miR-5000-3p, hsa-miR-744-5p, hsa-miR-411-5p, hsa-miR-3182, hsa-miR-1343-5p, hsa-miR-484, hsa-miR-330-3p, hsa-miR-6826-3p, hsa-miR-501-5p, hsa-miR-6832-5p, hsa-miR-6828-5p, hsa-miR-5194, hsa-miR-4677-3p, hsa-miR-3184-5p, hsa-miR-1276, hsa-miR-6887-3p,
hsa-miR-148b-3p, hsa-miR-6805-5p, hsa-miR-6734-5p, hsa-miR-136-5p, hsa-miR-1-3p, hsa-miR-509-3-5p, hsa-miR-6079, hsa-miR-1914-3p, hsa-miR-4418, hsa-miR-642b-5p, hsa-miR-1294, hsa-miR-509-5p, hsa-miR-939-5p, hsa-miR-483-5p, hsa-miR-3065-3p, hsa-miR-6741-5p, hsa-miR-132-3p, hsa-miR-4530, hsa-miR-6852-5p, hsa-miR-6774-5p, hsa-miR-873-5p, hsa-miR-519d-5p, hsa-miR-8089

microRNA set: calcium sensitive guanylate cyclase activator activity (GO:0008048)
